# diacylglycerol O-acyltransferase activity

Organism: Canis lupus familiaris
Source: Gene Ontology annotations
Aspect: molecular function
Evidence codes: IBA biological aspect of ancestor; IEA electronic annotation

Catalysis of the reaction: acyl-CoA + 1,2-diacylglycerol = CoA + triacylglycerol.

Genes annotated directly (5):
- DGAT1 (diacylglycerol O-acyltransferase 1): enables, IEA; IBA
- DGAT2 (diacylglycerol O-acyltransferase 2): enables, IEA; IBA
- MOGAT1 (monoacylglycerol O-acyltransferase 1): enables, IBA; IEA
- MOGAT2 (monoacylglycerol O-acyltransferase 2): enables, IBA; IEA
- MOGAT3 (monoacylglycerol O-acyltransferase 3): enables, IBA; IEA

Identifier: GO:0004144
Parent terms: is a acylglycerol O-acyltransferase activity
